Relations of Homo sapiens ACSBG2 in MSigDB transcription factor motif sets, through Pathway Commons

ACSBG2 has its expression controlled by ATF3.